Gene list: abnormality of the umbilicus
Species: Homo sapiens
Database: Harmonizome dataset HPO Gene-Disease Associations
Description: Abnormality of the umbilicus. (Human Phenotype Ontology, HP_0001551)
Link: http://compbio.charite.de/hpoweb/showterm?id=HP:0001551
Set type: phenotype
Association: gene-phenotype associations by mapping disease genes to disease phenotypes
Measurement: association by data aggregation

Genes (153):
ABCC9, ACTG2, ADAMTS2, AGA, AGPAT2, ALDH18A1, ANTXR1, ARSB, ARVCF, ATP7A, ATRX, B3GLCT, BAZ1B, BMP1, BRCA2, BRIP1, BSCL2, CAVIN1, CCBE1, CHD7, CHL1, CHRNG, CHST14, CLDN19, CLIP2,
CNTN4, COL1A1, COL2A1, COL3A1, COL5A1, COL5A2, COMT, CRBN, DLL3, DNMT3A, DNMT3B, DUOX2, DUOXA2, EFNB1, EHMT1, ELN, EOGT, ERCC4, EZH2, FANCA, FANCB, FANCC, FANCD2, FANCE, FANCF,
FANCG, FANCI, FANCL, FANCM, FBLN5, FBN1, FGD1, FGFR2, FGFR3, FKBP14, FRAS1, FREM2, FTO, GATA6, GJA1, GLI3, GLRA1, GLRB, GNPTAB, GP1BB, GPC3, GPC4, GPC6, GPHN, GRIP1,
GTF2I, GTF2IRD1, GUSB, HDAC4, HDAC8, HES7, HESX1, HIRA, HSPG2, IDS, IDUA, IKBKG, INSR, IYD, KCNJ8, KIF7, LBR, LFNG, LHX3, LHX4, LIMK1, LRP2, LTBP4, MBTPS2, MED12,
MEGF8, MESP2, MPST, NFIX, NIPBL, NOTCH1, NOTCH2, NSDHL, OCRL, PALB2, PAX8, PORCN, POU1F1, PRDM5, PROP1, PTCH1, RAB23, RAB40AL, RAD51C, RFC2, RIN2, ROR2, SALL1, SEMA3E, SH3PXD2B,
SHANK3, SKI, SLC26A2, SLC2A10, SLC5A5, SLC6A5, SLCO5A1, SLX4, SMAD3, SRCAP, SULF1, TBL2, TBX1, TG, TGFBR2, THRA, THRB, TMEM70, TNXB, TP63, TPO, TRHR, TRIP11, TSHB, TSHR,
UFD1, WNT5A, ZBTB24
